PMC7092842-mmc4.xls-EV71 Vs Mock up-Unnamed 9
Homo sapiens, Enrichr library Rummagene signatures

Study: PMC7092842
Set type: gene sets mined from supplementary tables of open-access papers
Resource: https://rummagene.com/

Labelled up (1640):
MTRF1L, BLZF1, EPB41L5, SOCS3, SMIM12, SCGB3A1, H4C14, PEG3, SULF2, AP4S1, ZPBP2, SLC12A2, DRD5, ALDH4A1, CD33, HHATL, ULK2, RPL6, NPC1L1, BCL10, IL17B, KRTAP5-2, KDM3A, GYPE, BRPF1,
SERTAD1, HTR3A, KLHL33, RP2, E2F7, KCNK9, DDRGK1, CADPS2, MOB1A, FBF1, DBI, CILK1, TSBP1, ARHGEF7, BRCC3, MPIG6B, EVI2A, ZNF728, H3C15, CAPN12, IGF1, GDAP2, OR8B12, ADGRG6, CSHL1,
ST14, RRAGB, FBXW8, SIAH1, RTEL1, TNNT1, HSPA2, NALCN, RIN1, NPR3, HOPX, TTC8, FAT2, FOXJ3, KRT10, SLC25A38, KRTAP4-7, THUMPD1, KHDC1, AQP8, CD86, SLC44A4, VGLL4, ZNF665, FOS,
AOAH, KRTAP10-1, RIF1, CDK11B, WNT1, NECTIN1, CDK10, SLC45A1, DUSP1, MYO18A, ZNF267, MED8, OC90, CXADR, SFI1, ATP5MC3, CORO6, SYNPO2, NEDD9, ZMYND11, B4GALNT1, ITGB1, SHISAL1, CDKN2D, EGR3,
PNPLA5, MBNL1, LRATD2, KCNQ4, FTCD, PLA2G4C, GBP3, CCNT2, CUL9, FAM90A10, CRYL1, REM1, PCLO, FNDC3B, ZNF263, ING3, FAM90A22, GH2, PSG1, KMT5B, G6PC1, MAL, INCA1, PAX3, TAF9,
FKBP6, PANK1, EED, RPGR, FGF17, EML2, RPS15A, FAM90A27P, ADCYAP1, FAM90A17, AVPR2, NOS3, H2AC4, CXCR3, DBX1, IGFALS, FOXP1, PLEKHN1, IRS2, GSTA2, OR2F2, MGAT4B, POU6F2, H2AC12, GSTA5,
COBLL1, BSG, CLDN2, HDAC9, TRIM54, ATG101, TMEM128, GDPD3, EXOC7, KRTAP12-2, AMOTL1, H4C13, MS4A12, CITED2, CD164, UQCRB, ECEL1, DIP2A, SLCO2A1, PAOX, SPDYE4, MRTO4, PDE4DIP, ZXDB, PML,
CDS1, PRDM10, TFPI2, FAM90A18, CCDC178, MLC1, HPS4, PIH1D2, SLC66A1, FAM25A, ATG10, GNRH1, NPFF, ISLR, OR2T33, GALE, EEF1AKMT3, ALS2, GYPB, OTUD3, PPARG, ZYG11A, KITLG, ABCF1, SPOCK1,
FGFR1OP2, CSH1, FLYWCH1, SCN8A, CSGALNACT2, YY1AP1, PAIP2, IL17RC, CSNK1G3, TGOLN2, CALM1, LSS, FTHL17, SPINK14, CCDC77, BID, PF4V1, CRHR1, TSPAN1, LRRC14B, NFKB2, FXYD6P3, CXCL12, CDK18, IL1RAP,
IKZF3, TACSTD2, CDK17, TBXAS1, NLGN4X, SNX1, BPIFB1, SLC15A3, MMP13, LCP2, PTAR1, RNF2, NUP98, TTN, EGR2, LDB3, MBD2, GTF2H2, SORBS1, CCN4, CLU, GH1, HINFP, SPAG11B, MX1,
RGS3, SAV1, CLCN6, CTSA, CHAT, H4C11, ARC, C3, GGN, MOG, STMN1, MT1X, MTCL1, TNRC6C, MAPKAP1, TTLL11, CAPN3, H2BC13, ZNF641, ISM2, BACE1, DCAF7, RLN2, ZNF490, PRDM2,
PAQR5, LDHB, TENT2, FGFR3, CREBRF, RPLP0P6, RUNX1, PHETA1, CYB5A, H1-4, OPN1MW2, FICD, ICAM4, LILRA1, INPP5K, RTKN, CH25H, SENP8, ENC1, STK17B, CD84, KCNJ13, JMJD6, ABCC1, RPL23,
FAM90A5, SNAPC1, KRTAP10-6, RAPGEF6, ZGLP1, PARN, SNRNP48, TSHZ2, RARB, SIGLEC15, PCDHGC3, CDH7, SSTR3, ZNF136, FBXO30, RLN1, HPSE, LRRIQ1, PCDHB5, TMTC4, IGSF11, DST, CSF2RA, ASXL1, CES1P1,
PLG, HFE, ANAPC7, CFAP97D1, GFRAL, CCN1, ZNF365, NRP1, RPS7, ARHGAP4, TXNDC5, LCN12, SIGLEC16, KIF5B, ADAMTSL3, UBALD2, ZNF235, EXOC8, TMEM82, CSNK1G1, HASPIN, PEAK1, MTFR2, SMAD7, GORAB,
RFPL3, KIAA0825, TMC7, TCOF1, PDGFA, MBD4, TP53BP1, MGAT1, RIMOC1, RBM12B, CEACAM5, PRICKLE1, COL8A1, SRRM2, BRD1, H2AC18, MS4A7, OPRM1, SLC16A14, ZNF639, H2AC21, RASSF9, PTPN2, AIMP1, PLA2G6,
DNAJB14, MYH2, PDZD2, EOLA1, ZNF622, PLEKHG4, SPNS1, WFDC11, PCDHGB5, ABCB11, SLC17A3, CRYBB1, VPS16, KALRN, CHD2, KLF11, PPP4R2, ABITRAM, BCL9L, ATE1, F7, SLC38A6, TTI2, OCIAD1, FYRD1,
FAM170A, FERMT3, KRTAP12-3, PAPPA, COG5, MGRN1, PRICKLE4, MORC1, TEKTIP1, CMTM2, CGB1, PEBP4, SRRM4, SRSF10, DACT1, FABP4, SPAM1, RBM15, WTIP, CFAP251, CAPNS2, ABCC3, TPM1, CFAP61, EXOC3L2,
KMT2C, CBLC, LTBP2, ETV3, NPRL3, NREP, COASY, PTPRC, ATAD2B, RBM48, ZNF8, SYT3, PHLDB2, HNMT, MRPS33, RFPL2, SPTLC1, LMO7, BCAR1, CASP4, FBXO32, SIGLEC6, CCL3L1, LILRA5, SPRR4,
GTSF1L, DGLUCY, ELL2, DNASE1L3, LRRC10, SLC30A7, LPAR1, GPER1, LHFPL5, LYSMD3, SLC1A2, H4C5, ZXDC, DDO, ZIC2, FLRT3, RPP30, DCAF4L2, ARL13B, CAMTA2, LRWD1, CPA2, SCO2, MYBL1, ANKAR,
RSPH10B2, CFAP20DC, MAP7D3, PPP2R2B, NCKAP5, TRAPPC6B, KRTAP10-8, TFG, EOLA2, KCNJ3, MVB12A, DDX17, ASB6, TNFRSF25, H4C15, TAS1R1, FCMR, ERAP1, ARHGAP45, CIZ1, PRSS3P2, NAIF1, COL16A1, CIDEA, PFDN4,
OR7A2P, LYSMD2, CASP5, DNAJC27, LPAR5, PQBP1, RO60, ASCC3, STON1-GTF2A1L, DMTN, U2AF1L4, CACNB1, MT2A, SLC25A52, MADD, ZNF142, HRH2, PATZ1, RBCK1, JUN, SPATA25, PCK1, NRDE2, CNGA1, ZNF804A,
FUT1, MKS1, DHDH, RFPL4AL1, TMBIM6, HSH2D, CPED1, LPIN2, KRTAP4-11, SLC12A6, MAP4, LGALS9B, HMOX1, TAS2R14, OR8H2, SH2B3, PNMA5, ZNF280C, CRHR2, CDX4, ARR3, RANBP6, TCEANC, SIGLEC11, CNGB1,
FAM151B, PDE1B, KHK, ETS1, SLFNL1, FBXO25, API5, KIF2B, S1PR5, ZNF716, CMTM3, FOXA2, SUN5, TMEM64, BCL2L11, PDE1A, KCNK3, RRH, PLEC, PSG4, ZMYM5, GLRA1, MYSM1, GNL1, CAPSL,
MAFG, FOXI2, SHROOM1, S1PR3, MKI67, ING1, L3MBTL1, VPS13B, ESRRG, SLC35A2, BORCS8-MEF2B, NCR1, FGF13, DERL3, TMEM178A, SH2D2A, SLC36A3, RGCC, SGIP1, PTCH2, HOXC4, ZNF329, ATG14, TNFSF13, DGKH,
LHB, EGR1, KLF6, GTF2IRD1, ZFP36, JUP, HEPACAM2, CD74, TTC13, KLHL2, ELK4, LITAF, FAM90A20, CEP128, MAGOH, MEIG1, PRELID3A, MAOA, REST, CTSE, ARL5B, GJB1, NKX1-2, KRAS, H1-2,
ZNF670, PARVG, EID3, SLC5A1, FETUB, MATK, YWHAZ, SNX32, ASL, INTS2, GADD45G, NGDN, FAM90A7, SLC23A3, PRX, BMP2, ITGB1BP1, MBOAT7, DDX52, RFPL1, PCDH9, NPHS2, IER2, CD209, ACYP1,
NAMPT, YTHDF3, STK35, L1CAM, TRIM2, TAF5L, PRSS2, IFT27, OMP, KHDC1L, UFM1, DMTF1, TKTL1, CYP11B1, MAGEB1, KCNMB3, KCNJ1, AMELX, ERCC2, TLR1, ATXN7L1, N4BP2L2, RILPL1, PSG9, STK31,
WWTR1, FBXO15, OPN1MW3, ZBP1, FAM90A12, SERPINA1, MADCAM1, ABL2, CPEB4, ZC3HAV1, STON1, LGMN, PCDH7, SOX6, P2RY6, NUTM2D, ZFTRAF1, CCL3, MGAT5B, LILRA6, GPR68, NOCT, MEF2B, SRSF11, PGA4,
EPM2AIP1, COL5A3, SWSAP1, CFAP77, XIRP1, GSTZ1, AGPAT2, SPECC1L, PPFIA4, LCE3A, RPL32, SLITRK5, USP12, IQCF5, SHH, SYNPO, AHNAK, ZG16, ACKR5, RSRP1, SUMF2, NEIL2, CNTRL, CXCR6, BTBD7,
LILRA3, KLK8, FXYD6, FOXP3, AEBP2, SLC7A11, ACE, KCNJ16, ZNF569, TCAP, IER3, CCN2, RCAN3, NOS1AP, FGFRL1, TEX29, H4C4, ZNF718, SLC47A1, RINL, SAMD15, TASL, MUC4, EME2, ZPLD1,
POMK, NCOA4, PODN, RECQL5, HBS1L, TNFSF12, NLRX1, TMPO, LYPD6B, PCDHAC2, TMEM217, KLF5, ODAPH, ANXA7, LPAR6, GABRA1, ZBTB44, ZSCAN12, COL4A4, PTP4A2, MAGEB2, CEP89, MPP7, H4C16, TSC2,
ESM1, TMCC2, TAS2R40, PCDHA11, SPRED2, OXGR1, MBD3L1, FIGN, LTB4R2, LAT2, KRTAP10-2, MED26, H2AC19, FAM90A15, RASGRF1, HCN1, GPRC5C, LGALS9, CORT, DDX31, VPS26A, ASB7, EIF5A2, BBS7, DCUN1D3,
RFPL4A, PDE4B, NDRG4, POU5F1B, ASMT, TWSG1, SPAG16, MANEAL, SFN, LILRA4, RPL26L1, OR8H1, OR2T12, PTPRO, YJU2B, KRTAP10-5, LRRC8B, TAF13, OR2F1, PRG4, UHMK1, POLDIP3, NBR1, PDLIM5, ZNF655,
ACSL4, KRTAP10-12, DRC11, DCAF8L1, TEPSIN, RNF213, DDX27, XPO7, HPR, ID2, POU5F1, PLCXD2, MDM4, TMEM72, ZDHHC20, RNF6, RBM33, BHLHA9, LILRB1, ARHGEF3, FFAR1, HNRNPA3, GRM3, TF, BPIFA3,
OPN4, FAM25C, SYDE1, SLC47A2, SERPINB13, GPR75, TAF1C, FAM90A16, DOK2, RAP2C, OSCAR, SLC41A3, ZNF445, EGFR, H4C2, LEPR, NMRAL1, GPR19, METTL21C, TIPARP, HOXD1, DCAF4, CDC42EP3, INTS6, CPLX3,
DDI2, TMEM51, MX2, SLC34A2, SP140L, NUTM2F, SWT1, ZRANB2, CGB3, ANKRD13B, APOL1, CGB7, KRT36, SLC6A6, SNX18, GNAS, TFB2M, TNN, PODXL, MAL2, H4C9, MED23, MYO3B, BMP2K, MEGF11,
NFKBIZ, ZMAT5, AMELY, PF4, TRIB3, RABGGTB, NUTM2G, GNA13, UPK3A, CHAC1, UPF2, LIPT1, TRAPPC10, AMBP, RANBP2, NCF4, FAM90A8, ZC3H7A, NKX3-1, ZBTB24, BEND4, TAF6, UGT1A10, SFT2D2, CDC14A,
SIL1, FGF8, CACNG6, LUC7L3, EPB41, GSTA3, UGT1A7, MECP2, ZC3H3, ZNF580, AKAP14, ARRDC4, MFSD2A, PRDM14, DIPK2A, PPP1R14D, KLHL31, ZNF286B, KCNB1, GLTPD2, KIF9, KRTAP4-12, FABP5P3, TXLNG, LILRB5,
DPH6, ZNF608, KCNJ10, F2, LGI1, LMBR1L, NET1, TNRC6B, NRG1, SH2D3C, TOR1AIP2, SOCS4, FRMD6, RUFY1, RNF182, ZNF394, CHM, TACC2, TJAP1, HINT3, IGFN1, B4GALT2, HECA, UBE2D2, RFC5,
CPT1B, FKBP2, ERCC6, C1S, RARRES2, RDH13, MSL1, VPS50, ACBD4, ZNF3, GOLM2, ZBTB16, TAGAP, PECAM1, FAM90A19, SKA2, FGD1, KCNAB1, CREBBP, NHLH1, MAP2K3, PLA2G2E, GIMAP6, NFKBIA, CDC42,
PRR18, VASH2, IL20RB, NFX1, CDK11A, KRT33A, HP, SERTAD4, TCF7L2, GHRL, NOC3L, CXCL2, SLC7A6, CEACAM1, MFSD2B, TP53INP2, ZNF880, ARHGAP30, SLC35B3, CSRNP1, BRSK2, GCNT1, ZNF185, TBX19, BLTP1,
FAM25G, TMPRSS4, CCN5, GAREM1, WASL, MYO7A, KCNIP4, GYPA, UBL7, SLC39A7, ZNF160, LINC02210-CRHR1, NUTM2E, RBPJL, SUPT20H, H4C8, KCNJ8, LYZL4, TAFA3, MON1A, LGALS9C, IFNLR1, DMRTA1, TMEM268, SULT1C3,
FAM90A23, TXLNA, SERPINB7, GLRX, CENPQ, FABP5, LSMEM2, DEK, PDE10A, KRTAP10-10, IL17A, HNF4A, SGK2, BICD2, BCLAF3, SULT1C4, ZNF726, TMEM217B, ANKRD33, EWSR1, SON, STRCP1, PLEKHM1, GON4L, PRKAR1B,
CSH2, TIMM8A, PRKD2, LDB1, AKAP6, OR2T8, RIOK2, CYP11B2, ZNF90, CABLES1, TCP11L2, SLC4A11, SPINK7, STK32A, FAM3A, RRM2B, MYO1G, SPDYA, SYNE2, YRDC, MOGAT2, ILDR2, LRRC46, SSC5D, FAM91A1,
KCTD16, CYP1B1, H2BC11, RGMB, FAM90A2P, H2BC1, STRC, KLF10, EPC1, COLEC11, MUC1, H2BC18, SLC13A1, SPNS3, OTUD4, CLDN22, PDP1, METTL21A, ARHGEF10L, USP20, ATP8A2, GSTA1, CLEC7A, OSMR, SYNCRIP,
IRAG1, SLC75A1, CCDC28A, CFAP52, RNF24, HYCC2, RPL26, IRF5, TOM1, ADCY6, LIN7C, FAM90A26, GPSM1, ASPH, KRTAP5-7, RPL36A, PYROXD1, PELI3, SOX12, PPIE, SEC24B, LSP1, ZBTB10, CA1, NF2,
FAM241A, SETX, TAS2R1, MBNL2, KRTAP3-1, UGT1A8, TBX18, GADD45A, PRSS1, GRIK2, MRPS18C, GMPR2, RCHY1, PPP1R15B, GPS2, CXCL1, TBC1D13, H4C6, TJP2, P4HTM, STAU2, FAM133B, ARL9, ALS2CL, TSHR,
GTF2H2C_2, TTC39A, ZNF780A, ZNF732, TRAT1, DIO1, CCL3L3, SSTR5, GUCA1B, ZXDA, CD24, ATN1, FAM90A1, CDH3, TNFSF4, CEACAM18, UGT1A9, CHD5, FCER1G, NUTM2A, HPX, SGCE, ATXN7, LNX2, LILRA2,
CNOT4, HAUS2, TINAG, VIRMA, ABHD12, SLC35G2, PLAT, GOLPH3L, HPS1, CNNM1, ZNF169, MORN4, FMOD, TNFSF12-TNFSF13, H4C1, SPAG11A, CIBAR2, NNMT, RHOB, TNK2, SDE2, MRPL58, ZCCHC12, CD52, APOL2,
APOA1, MC2R, PGA5, TPM3, PRDM6, TBC1D5, CAPZA1, CSTPP1, NEDD1, HEMK2, MAGEB4, NLGN4Y, SLC38A2, MECOM, ZNF367, ALOX15B, ZC3H12A, TTLL6, COLQ, ADM, NRP2, TAPBP, ACTA1, ZBTB41, PDE11A,
MEF2A, S100A3, MASP2, SLC15A2, VN1R4, LCE3D, TRAPPC2, KLF8, CREBL2, MRPL34, SPOPL, RABL2A, CARNS1, MYRF, HSPA12A, CLASP1, ITGAM, ZNF296, IL17RE, CADM3, ZNF347, SORBS2, PPP2R5D, SSH1, CCL20,
MINDY1, OAS1, PABPC1L, MBD6, DTX3L, ZNF180, CCDC116, ETV1, KLF2, SESN2, LCE3B, RSPO4, KRT32, CASP14, RAB8B, NOG, FAM90A9, CCSAP, OR2B2, MEN1, ANXA1, CXCL3, PSG6, ZCCHC18, AOC2,
TTPAL, NAA30, FST, CRYGD, LPAR4, KRTAP10-11, AP5Z1, ESR2, OR6N1, DCUN1D4, OR10G2, BTBD19, STAR, SIX4, SEC22C, IMPA1, ZNF708, GEMIN6, CLEC12B, MYBPC1, SCN3A, CUL7, TXNIP, SLC6A11, KIAA0319,
CCDC181, PSG3, CYB561D1, CYP7B1, CNR1, ALDOA, FAM90A24, FHIP2A, CGB5, MOB1B, KRTAP5-10, SATL1, ANK1, NYAP1, UCP3, UNC93A, RCOR3, ST7, LGALS8, WDR81, COL11A2, CACNA1C, OGFOD1, BIRC7, FER1L5,
KRTAP10-4, PGBD5, TMEM150C, CAMK2B, ZNF117, ERN2, PLSCR4, USE1, EYA4, SGK1, H3C13, WDR25, TRA2A, DCAF4L1, P3H2, SLC30A1, HSD17B8, COL25A1, TMPRSS11B, ZNF182, STXBP1, DDC, TRIM34, MED12, SAR1B,
FOXA1, CA8, ZNF383, MAFK, EXOC6B, NEUROD2, OR9Q1, PLD5, BPIFB4, OPN1MW, SLC22A6, KCNQ5, DENND1C, TAC1, GABRB2, ABCF2-H2BK1, PSG7, CUZD1, AGTR1, COL4A5, NR2F2, OR8H3, LMF1, H3C14, ZBTB14,
SHC1, PSG8, NOL9, GAR1, PROK2, ARRDC3, LATS2, ZC4H2, KRTAP10-9, LCOR, ELN, SMPD3, HNRNPF, ZNF124, FOSL1, ZNF595, TAFA2, GABPB1, SUOX, RC3H1, FEM1B, DNASE2B, SHMT2, TFPI, KRTAP10-3,
UBL3, LCE3C, HAPLN4, SELENOS, NUTM2B, FBLN2, NT5C2, INPP5D, NFASC, SLC37A4, RBM7, TNNT2, IL12A, CDC42SE2, SLAMF1, CNST, CEACAM7, GPATCH2L, TMOD4, ZNF473, USP9Y, DSEL, NDST3, ZSCAN2, KBTBD13,
HMGA2, CLNK, ATP1A1, RAB28, QKI, SLC13A2, S100A14, CCL26, PDE2A, CMKLR1, HAVCR1, MRPL43, SUCO, NIBAN2, HIP1, SERPINI1, HYAL1, NR2C1, CDC7, IQSEC1, RARA, NEUROD1, PCSK1, RPL9, STK4,
MTSS1, LCE3E, PRSS3, GBP2, FASTKD3, FEZF1, KLHL11, H2AC8, PPP3R1, H4C3, FAM90A14, ADAMTSL4, TYW2, PRR5L, DCAF8L2, HYDIN, FAM90A13, ABCF2, CTRC, RBAK, ATP1B1, PRSS54, ZNF664, RPL34, H4C12,
ALOXE3, VRK2, GFRA4, LRRC58, VASN, SERPINB8, YKT6, PRELP, MTX3, FXYD3, FAM133A, METTL18, CES1, SNAI2, SH2D6, SIGLEC10, CDHR5, CCL18, PPAN-P2RY11, DIDO1, DNMT1, HSD11B1, TAC4, STEAP3, CNEP1R1,
RPL38, WDFY3, CRELD2, TM4SF4, BROX, CALCR, RAD51, MCL1, CCDC62, POLR1C, SYTL2, ZBTB2, CGB8, LSR, POC1B-GALNT4, GTF2H2C, ATM, SLC25A51, DEGS1, CGB2, PRKCZ, RORC, PKD1L1, ENTPD3, IL1R2,
KRT71, ZNF667, GHRHR, TRMT10B, SGPP1, TCF23, FXYD2, NABP1, LILRB2, LRRC69, CADM4, RPLP0, SPATC1L, OPN1LW, ZMYM3, PXMP4, FOXE3, RABL2B, CPEB3, PHGDH, RMC1, PPAN, C2CD2L, ZNF286A, CTNND1,
MBTD1, WWOX, ZNF764, PLEKHG5, PLCE1, DMBT1, FAM167A, PGA3, SLC22A5, SNAI1, CAB39L, RSPH10B, CMIP, GALNT4, RELL1, CEACAM6, UNC79, SP140, TARDBP, TRIM23, RBM34, DPP8, PFKM, KRTAP4-6, CDV3,
THSD1, PPP2R1A, DNAJB12, RNF14, CMTM5, NT5E, INSM1, SKP1, AMOTL2, FAAH, TPH1, ATP6V1E2, DDAH1, HAPSTR1, NSMF, ZNF418, NRBP2, PLCB1, TCF12, ZNF770, FTH1P19, TEX11, LAMP2, AK8, CGGBP1,
ADAMTS1, MSH5, THAP1, CUX2, PIGQ, GBP1, H2BC5, RASD1, GDA, CREBZF, PTCHD1, PTGER1, RTL9, ASTE1, WFDC12
